Organism: Homo sapiens
Source: Harmonizome dataset GWASdb SNP-Phenotype Associations
Set type: phenotype
Association: gene-phenotype associations by manual GWAS curation
Measurement: genetic association by data aggregation from genome-wide association and other genetic association studies

Genes (365):
HLA-DRA, IL23R, STAT4, TSBP1, LPP, ATG16L1, NOTCH4, TNXB, BLTP1, OTUD3, ATXN2, ITGAM, HLA-DPA1, ERBB3, BAG6, TAP2, MCCD1, CARINH, HLA-F-AS1, EHMT2, CLEC16A, HLA-DMB, C2, NAA25, CD58,
NKX2-3, ETS1, CTSH, HLA-DQA2, HLA-DQB2, HLA-DRB4, IL13, EVI5, TAGAP, ZGPAT, CFB, TRAF1, TNFRSF1A, TNFSF14, AHI1, TNPO3, LACC1, BTNL2, PUS10, TNIP1, HLA-DQA1, TNFAIP3, GSDMB, CEP43, MST1,
MMEL1, BACH2, GLIS3, ANKRD55, CD86, SIRPG, IL2RA, HLA-DMA, CCR6, CD69, IFIH1, PRKD2, CYP24A1, METTL1, CDSN, PSORS1C1, POU5F1, CTLA4, CBLB, STAT3, SP140, PTPN2, TNFSF15, TCF19, SLC30A7,
KIF1B, BANK1, RNF5, BRD2, NCOA5, SPRED2, PPT2, CDKAL1, ZMIZ1, STAT2, LOC100506459, ITLN1, JAZF1, INAVA, ATXN2L, AGAP2, HORMAD2, SBNO2, DHX16, ICOSLG, AGER, TIMMDC1, MALT1, CD247, CD6,
IGF2, PHRF1, DKKL1, MAPK1, ZNF767P, SKAP2, ICOS, RNASEL, HLA-DPB1, PXK, PLEK, PVT1, ARHGAP31, CD40, CLECL1, CD226, SPATA2, MPV17L2, MERTK, C6orf15, ADAD1, SLC15A2, UBASH3A, BATF, CIMAP1B,
IL7R, CTNNA3, MLANA, ZFP90, LOC100506047, SLC44A4, IL17REL, MACIR, FAM107A, HLA-F, RPS6KB1, KCNMA1, ZBTB46, MANBA, SOX5, PRRC2A, HSPA1L, WHR1, MGAT5, EPS15L1, SKIC2, HCG22, HACE1, PRKRA, SPEF2,
LOC100294145, NELFE, SAE1, AK5, SUMF1, MSH5, MPHOSPH9, MYNN, SNHG28, TMEM39A, CLSTN2, SYK, GRB10, ARHGEF10, GPC5, PVR, ZNF433, KIF21B, VAV2, TRIM31, KANK1, MUCL3, LINC01551, ASAP1, PDZRN4,
CSMD1, LEKR1, NDFIP1, DNAJB11, RAPGEF5, RPL5, RREB1, RELN, FCRL3, NRXN1, MOG, C1GALT1, ALPK2, TRIM2, EGFL6, CHST12, PLCL2, NLRP11, CARMIL1, SLC24A3, TIAM1, TOGARAM2, TLL1, PCSK5, YWHAG,
MET, AXDND1, OPCML, TG, KPNB1, IL12A, LOC100506023, NCKAP5, GPR75-ASB3, SAMD12, VTI1A, POPDC3, POU2F3, FHIT, DDX39B, IMMP2L, HSDL1, ETV6, CDH18, PCDH7, DYSF, DIPK1A, ELMO1, ERBB4, PHACTR2,
HS6ST3, TRIM10, HDAC9, SDCBP2, NXN, TBC1D4, CLDN14, RNF213, PARD3B, TNKS, SMAD3, EFNA5, APBB1IP, MCTP2, CNDP2, GRM7, DGKQ, DPPA2, PKIA, HEMK1, RBMS3, CCHCR1, MAML3, GATC, CYFIP1,
NKAIN2, ALDH1A2, EVA1A, HSD17B2, CD300A, ZNF423, NSD1, CASK, COL27A1, SLIT3, NPHS2, DENND1A, ERG, TGFBR3, LRRC4C, PSORS1C2, ANKRD26P3, GRIK1, NRG1, GALNT17, CTNND2, STX8, E2F5, MAGEB10, TNP2,
RBFOX1, TRAPPC9, ST6GALNAC3, LOC388210, CACNA2D1, CPVL, MUC22, PTCHD1-AS, CPE, KSR2, ARHGEF12, CADM2, MUC21, SYN3, ZBTB20, CRACD, CPNE4, AACS, RIN2, BABAM2, ARHGEF3, TRIM26, ASB3, APOM, DNAAF4,
A2ML1, PLXNA2, CNTN6, ROBO2, OSBP2, NCF4, IL6, EPHA6, SFSWAP, LOC158435, RPS6KA1, ARHGAP17, PPP3CA, ZFP69, IL7, RAB3B, HNRNPLL, RRP1B, ALK, ARMC9, GFI1, AGBL1, KDM4C, TSPAN16, IRAK2,
GRIK4, GIMAP1-GIMAP5, DSCAML1, NOL10, TENM4, CENPM, AGPAT1, CHODL, RSPO2, NPAS3, C1QB, SUSD3, DOCK2, SORBS2, CADPS2, FBXO32, USP8, HPGDS, DNM3, LRRK1, UNC5B, PTGER3, CTNNA2, ICAM3, PDZD2,
CDH11, TTYH2, IL12RB2, HAPLN1, COL25A1, PAK5, TAFA1, MXD1, HDGFL3, DIAPH1, CYB5B, LOC440600, KLRB1, DSCAM, STK39

Set: abnormality of the thorax
Any abnormality of the thorax (the region of the body formed by the sternum, the thoracic vertebrae and the ribs). (Human Phenotype Ontology, HP_0000765)
Link: http://jjwanglab.org/gwasdb/gwasdb2/gwasdb2/go_trait/HP:0000765
